Compounds and their targets, Probes & Drugs
Organism: Homo sapiens
Each line gives the genes, then the name.

BRD3 (biochemical pActivity 8.12; cellular pActivity 8.12); BRD4 (cellular pActivity 7.74); BRD2 (cellular pActivity 8.1) -> GXF09
BRD3 (biochemical pActivity 8.16; cellular pActivity 8.16); BRD4 (cellular pActivity 7.58); BRD2 (cellular pActivity 8.12) -> GXH71
BRD3 (biochemical pActivity 8.17; cellular pActivity 8.17); BRD2 (cellular pActivity 8.14); BRD4 (cellular pActivity 7.74) -> GXF65
BRD3 (biochemical pActivity 8.26; cellular pActivity 8.26); BRD4 (cellular pActivity 7.77); BRD2 (cellular pActivity 7.85) -> GXF111
BRD3 (biochemical pActivity 8.38; cellular pActivity 8.38); BRD2 (cellular pActivity 8.25); BRD4 (cellular pActivity 8.06) -> GXF86
BRD3 (biochemical pActivity 8.42; cellular pActivity 8.42); BRD2 (cellular pActivity 8.66); BRD4 (cellular pActivity 7.84) -> GXF73
BRD3 (inhibitor; biochemical pActivity 6.62); BPTF (inhibitor; biochemical pActivity 5.79) -> MS363
BRD4 (binding agent) -> TEC4
BRD4 (binding agent; biochemical pActivity 8.0) -> repibresib
BRD4 (biochemical pActivity 4.09) -> PD144867
BRD4 (biochemical pActivity 4.11) -> PD144861
BRD4 (biochemical pActivity 4.13) -> PD144857
BRD4 (biochemical pActivity 4.18) -> PD144858
BRD4 (biochemical pActivity 4.3); BRD2 (biochemical pActivity 4.46) -> PD120525
BRD4 (biochemical pActivity 4.33) -> WAY-300693
BRD4 (biochemical pActivity 4.37) -> PD144990
BRD4 (biochemical pActivity 4.38) -> PD144855
BRD4 (biochemical pActivity 4.4) -> PD120541
BRD4 (biochemical pActivity 4.4); ATAD2 (cellular pActivity 4.3) -> PD242554
BRD4 (biochemical pActivity 4.42); BRD2 (biochemical pActivity 4.78); BRD3 (biochemical pActivity 4.16) -> XYD049
BRD4 (biochemical pActivity 4.46) -> N6-anisoyl adenine
BRD4 (biochemical pActivity 4.5) -> PD242790
BRD4 (biochemical pActivity 4.51) -> PD144854
BRD4 (biochemical pActivity 4.55) -> PD144856
BRD4 (biochemical pActivity 4.55); ATAD2B (inhibitor; biochemical pActivity 7.7); ATAD2 (inhibitor; biochemical pActivity 8.1; cellular pActivity 6.6) -> GSK8814
BRD4 (biochemical pActivity 4.59); TDO2 (biochemical pActivity 4.6; cellular pActivity 5.01) -> PD242509
BRD4 (biochemical pActivity 4.6) -> PD241550
BRD4 (biochemical pActivity 4.6); KAT2B (biochemical pActivity 5.2) -> PD241395
BRD4 (biochemical pActivity 4.61); CREBBP (biochemical pActivity 4.25); BRD2 (biochemical pActivity 5.22) -> PD145460
BRD4 (biochemical pActivity 4.62) -> BRD4 Inhibitor-34
BRD4 (biochemical pActivity 4.62) -> PD120533
BRD4 (biochemical pActivity 4.63); BRD2 (biochemical pActivity 5.13); CREBBP (biochemical pActivity 4.06) -> PD145459
BRD4 (biochemical pActivity 4.64) -> BRD4 Inhibitor-12
BRD4 (biochemical pActivity 4.66) -> PD144659
BRD4 (biochemical pActivity 4.66); BRD3 (biochemical pActivity 4.68); BRD2 (biochemical pActivity 4.51) -> PD145174
BRD4 (biochemical pActivity 4.7); BRD9 (biochemical pActivity 6.7) -> PD144889
BRD4 (biochemical pActivity 4.7); KAT2B (biochemical pActivity 4.9); BRD9 (biochemical pActivity 5.7) -> PD241524
BRD4 (biochemical pActivity 4.77); BRD2 (biochemical pActivity 4.8); BRD3 (biochemical pActivity 4.96) -> PD145179
BRD4 (biochemical pActivity 4.8) -> PD144853
BRD4 (biochemical pActivity 4.8); BRD2 (biochemical pActivity 4.85); BRD3 (biochemical pActivity 4.89) -> PD145193
